# nerve of urethra

Organism: Mus musculus
Source: Alliance of Genome Resources curated wild-type expression
Aspect: anatomical structure

Genes expressed here (7):
- Calca (calcitonin/calcitonin-related polypeptide, alpha): (TS28, immunohistochemistry) PMID:25968320
- Ndrg4 (N-myc downstream regulated gene 4): (TS23, RNA in situ)
- Nefh (neurofilament, heavy polypeptide): (TS26, immunohistochemistry)
- Nos1 (nitric oxide synthase 1, neuronal): (TS26, immunohistochemistry)
- Slc18a3 (solute carrier family 18 (vesicular monoamine), member 3): (TS23, immunohistochemistry) PMID:25968320
- Sox10 (SRY (sex determining region Y)-box 10): (TS23, RNA in situ) PMID:22988430
- Uchl1 (ubiquitin carboxy-terminal hydrolase L1): (TS23, immunohistochemistry)

Further genes annotated to more specific terms (7):
Gata3, Hoxc10, Hoxc11, Isl1, Kdm1a, Klf7, Th

Identifier: EMAPA:31569
Parent terms: part of urinary system; part of urethra
Child terms with annotated genes: nerve of pelvic urethra (1); nerve of pelvic urethra of male (8); nerve of pelvic urethra of female (4)
